Pathway: trandolapril pharmacokinetics pathway
Species: Rattus norvegicus
Database: Rat Genome Database Pathway Ontology annotations
Description: The pathway of processing - absorption, distribution, metabolism or elimination - of trandolapril, an ACE inhibitor. Genetic variations can result in changes in the availability of the drug.
Identifier: PW:0001726
Parent terms: is a ACE inhibitor pharmacokinetics pathway; is a trandolapril drug pathway
Evidence codes: ISO sequence orthology

Genes annotated directly (1):
- Ace (angiotensin I converting enzyme): ISO from SMPDB
